Gene set: MP_SHORT_RETINA_CONE_CELL_OUTER_SEGMENT
Species: Mus musculus
Database: MSigDB 2026.2.Mm, Mammalian Phenotype Ontology
Description: decreased length of the retinal cone cell outer segment
Exact source: MP:0014333

Members (7):
- Prom1 (prominin 1)
- Cngb3 (cyclic nucleotide gated channel beta 3)
- Chd7 (chromodomain helicase DNA binding protein 7)
- Mef2d (myocyte enhancer factor 2D)
- Rs1 (retinoschisis (X-linked, juvenile) 1 (human))
- Slc24a1 (solute carrier family 24 (sodium/potassium/calcium exchanger), member 1)
- Atp8a2 (ATPase, aminophospholipid transporter-like, class I, type 8A, member 2)
